Organism: Homo sapiens
Source: miEAA, GO Annotations indirect mature

microRNAs (70):
- hsa-miR-6803-5p
- hsa-miR-4279
- hsa-miR-6134
- hsa-miR-149-5p
- hsa-miR-5583-5p
- hsa-miR-124-3p
- hsa-miR-4651
- hsa-miR-6842-5p
- hsa-miR-6827-5p
- hsa-miR-1908-5p
- hsa-miR-192-5p
- hsa-miR-23a-3p
- hsa-miR-6870-5p
- hsa-miR-1343-5p
- hsa-miR-374a-5p
- hsa-miR-193b-3p
- hsa-miR-24-3p
- hsa-miR-6835-5p
- hsa-miR-335-5p
- hsa-miR-608
- hsa-miR-1197
- hsa-miR-23b-3p
- hsa-miR-6799-5p
- hsa-miR-1233-3p
- hsa-miR-215-5p
- hsa-miR-4525
- hsa-miR-4447
- hsa-miR-6751-5p
- hsa-miR-210-3p
- hsa-miR-374b-5p
- hsa-miR-130b-3p
- hsa-miR-597-5p
- hsa-miR-7110-5p
- hsa-miR-4767
- hsa-miR-5680
- hsa-miR-3186-5p
- hsa-miR-6851-5p
- hsa-miR-1976
- hsa-miR-7111-5p
- hsa-miR-625-5p
- hsa-miR-19b-3p
- hsa-miR-629-3p
- hsa-miR-5698
- hsa-miR-4665-5p
- hsa-miR-5692c
- hsa-miR-615-3p
- hsa-miR-6820-5p
- hsa-miR-663a
- hsa-miR-92a-2-5p
- hsa-miR-377-3p
- hsa-miR-4472
- hsa-miR-5010-5p
- hsa-miR-939-5p
- hsa-miR-3129-3p
- hsa-miR-369-3p
- hsa-miR-1275
- hsa-miR-5692b
- hsa-miR-27b-3p
- hsa-miR-4723-5p
- hsa-miR-191-5p
- hsa-miR-6752-5p
- hsa-miR-4490
- hsa-miR-27a-3p
- hsa-miR-324-3p
- hsa-miR-3689d
- hsa-miR-6825-5p
- hsa-miR-6787-5p
- hsa-miR-1277-5p
- hsa-miR-19a-3p
- hsa-miR-339-5p

microRNA set: ganglioside GM1 binding (GO:1905573)
